# OTSSP167

Organism: Homo sapiens
Source: KEA3, KinomeScan library
Content: kinases bound by a drug in KINOMEscan assays

Kinases bound (298):
AAK1, ABL1, ABL2, ACVR1, ACVR1B, ACVRL1, AKT1, AKT2, AKT3, ALK, AMPK, ANKK1, AURKA, AURKB, AURKC, AXL, BLK, BMP2K, BMPR1A, BMPR1B, BMPR2, BMX, BRAF, BRSK1, BRSK2,
BTK, BUB1, CAMK1G, CAMK2G, CAMKK2, CASK, CDC42BPA, CDC42BPB, CDC42BPG, CDK11A, CDK11B, CDK14, CDK15, CDK16, CDK17, CDK18, CDK19, CDK2, CDK3, CDK4, CDK5, CDK7, CDK8, CDK9, CDKL1,
CDKL2, CDKL3, CDKL5, CHEK1, CHUK, CILK1, CIT, CLK1, CLK3, CLK4, COQ8A, CSF1R, CSK, CSNK1A1, CSNK1A1L, CSNK1D, CSNK1E, CSNK1G3, CSNK2A1, CSNK2A2, DAPK1, DCLK1, DCLK2, DCLK3, DDR1,
DDR2, DMPK, DSTYK, DYRK1A, DYRK1B, DYRK2, EGFR, EIF2AK4, EPHA1, EPHA2, EPHA3, EPHA4, EPHA5, EPHA6, EPHA7, EPHA8, EPHB1, EPHB2, EPHB3, EPHB4, EPHB6, ERBB2, ERBB3, ERBB4, ERN1,
FER, FES, FGFR1, FGFR2, FGFR3, FGR, FLT3, FLT4, FRK, FYN, GAK, GRK1, GRK4, GRK7, GSK3A, GSK3B, HCK, HIPK1, HIPK2, HIPK3, HIPK4, HUNK, IGF1R, IKBKB, IKBKE,
INSR, INSRR, IRAK1, IRAK4, ITK, JAK1, JAK2, JAK3, KC1G2, KCC2D, KGP1, KGP2, KIT, KKCC1, KPCD, KPCD1, KPCD2, KPCE, KPCI, KPCL, LATS1, LATS2, LCK, LTK, LYN,
M3K2, M3K5, M3K6, M4K1, M4K3, MAP3K1, MAP3K11, MAP3K14, MAP3K15, MAP3K19, MAP3K20, MAP3K3, MAP3K4, MAP3K7, MAP3K9, MAP4K2, MAP4K4, MAP4K5, MAPK10, MAPK15, MAPK7, MAPK8, MAPKAPK2, MAPKAPK5, MARK3,
MARK4, MATK, MELK, MERTK, MET, MINK1, MK09, MK11, MK12, MK13, MK14, MKNK1, MKNK2, MLCK, MP2K1, MP2K2, MP2K3, MP2K4, MP2K5, MP2K7, MST1, MST1R, MUSK, MYLK, MYLK2,
MYLK4, NDR1, NEK10, NEK2, NLK, NTRK1, NTRK2, NTRK3, NUAK1, NUAK2, OSR1, PAK5, PDPK1, PFCDPK1, PGFRA, PGFRB, PHKG1, PI4KB, PIK3C2B, PIK3C2G, PIK3CA, PIK3CB, PIK3CG, PIM2, PKAC,
PKMYT1, PKN2, PKNB, PLK1, PLK2, PLK3, PLK4, PTK2, PTK2B, PTK6, RET, RIOK2, RIPK2, RIPK4, ROS1, RPS6KA1, RPS6KA2, RPS6KA3, RPS6KA4, RPS6KA5, RPS6KA6, RPS6KB1, SBK1, SGK1, SGK2,
SGK3, SIK1, SIK2, SIK3, SLC12A7, SLK, SNRK, SRC, SRMS, SRPK1, STK10, STK11, STK16, STK17A, STK24, STK25, STK26, STK32A, STK32B, STK33, STK35, STK36, STK38L, SYK, TAOK1,
TAOK2, TAOK3, TBK1, TEC, TEK, TESK1, TGFBR2, TLK1, TLK2, TNIK, TNK1, TNK2, TNNI3K, TXK, TYK2, ULK1, ULK2, ULK3, VGFR1, VGFR2, VRK2, YES1, ZAP70
